Set: GOCC_CIS_GOLGI_NETWORK
Species: Mus musculus
Database: MSigDB 2026.2.Mm, GO cellular component
Description: cis-Golgi network
Exact source: GO:0005801

Members (64):
Pik3r1, Rab18, H2-Q1, Rab3gap1, Slc35c2, Phtf1, Fktn, H2-Q4, Lrpap1, Ift20, Azin2, Rab30, Rab29, Ubxn2a, Yipf7, Bcl9, Tmed5, Map6d1, Rab43, Retreg1, Tmed10, Trappc6a, Atp2c1, Golga2, Yipf6,
Angel1, Rnf183, Trappc3, H2-D1, Gosr1, Kdelr3, Kdelr2, Map6, Hook3, Golgb1, H2-Q6, H2-Q10, Bok, Trip11, Trappc6b, Akap9, H2-Q2, Tmem165, Man2a1, Kdelr1, Plekha8, B3gat3, Scyl1, Limk2, Trappc3l,
Bet1, Cog3, Sec23ip, Scfd1, Golga5, Gpr108, H2-T23, Vps13b, Pcnt, Rer1, Pmel, H2-K1, Gbf1, H2-Q7
